GO term: U12 snRNP
Species: Mus musculus
Database: Gene Ontology annotations
Description: A ribonucleoprotein complex that contains small nuclear RNA U12, a heptameric ring of Sm proteins, as well as several proteins that are unique to the U12 snRNP, most of which remain associated with the U12 snRNA both while the U12 snRNP is free or assembled into a series of spliceosomal complexes.
Identifier: GO:0005693
Synonyms: snRNP U12
Parent terms: is a spliceosomal snRNP complex
Aspect: cellular component
Evidence codes: IEA electronic annotation

Genes annotated directly: part of, IEA (4):
- Gm23502 (predicted gene, 23502)
- Rnu12 (RNA U12, small nuclear)
- Gm24525 (predicted gene, 24525)
- Gm25703 (predicted gene, 25703)
